Organism: Homo sapiens
Source: Probes & Drugs

Targets (5):
- HTR2C (5-hydroxytryptamine receptor 2C): biochemical pActivity 6.98
- HTR1A (5-hydroxytryptamine receptor 1A): biochemical pActivity 5.08
- HTR1D (5-hydroxytryptamine receptor 1D): biochemical pActivity 5.38
- HTR2B (5-hydroxytryptamine receptor 2B): biochemical pActivity 6.98
- HTR2A (5-hydroxytryptamine receptor 2A): biochemical pActivity 8.09

Compound: CP-132,484
